# Abetalipoproteinemia Neuropathy

Organism: Rattus norvegicus
Source: Rat Genome Database disease ontology annotations
Evidence codes: ISO sequence orthology

Genes annotated directly (1):
- Mttp (microsomal triglyceride transfer protein): ISO from ClinVar PMID:25741868

Identifier: DOID:9006098
Parent terms: is a abetalipoproteinemia; is a Ataxia
